14514645-Figure6
Mus musculus, Enrichr library GeneSigDB

Study: PMID:14514645
Set type: gene signatures transcribed from tables of published papers
Resource: https://pubmed.ncbi.nlm.nih.gov/22110038/

Genes (139):
- Ybx1 (Y box protein 1)
- Timm23 (translocase of inner mitochondrial membrane 23)
- Rpl7 (ribosomal protein L7)
- H2-K1 (histocompatibility 2, K1, K region)
- Dtymk (deoxythymidylate kinase)
- Tsc22d1 (TSC22 domain family, member 1)
- Nucks1 (nuclear casein kinase and cyclin-dependent kinase substrate 1)
- Lgals3 (lectin, galactose binding, soluble 3)
- Dcaf12 (DDB1 and CUL4 associated factor 12)
- Cops3 (COP9 signalosome subunit 3)
- Adsl (adenylosuccinate lyase)
- Fhl2 (four and a half LIM domains 2)
- Vamp5 (vesicle-associated membrane protein 5)
- Hmga2 (high mobility group AT-hook 2)
- Atad1 (ATPase family, AAA domain containing 1)
- Csrp1 (cysteine and glycine-rich protein 1)
- Psmb7 (proteasome (prosome, macropain) subunit, beta type 7)
- Ccl7 (C-C motif chemokine ligand 7)
- Nme1 (NME/NM23 nucleoside diphosphate kinase 1)
- Ube2z (ubiquitin-conjugating enzyme E2Z)
- Myc (Myc proto-oncogene, bHLH transcription factor)
- Msln (mesothelin)
- Aldh1a1 (aldehyde dehydrogenase family 1, subfamily A1)
- Galk2 (galactokinase 2)
- Fhl1 (four and a half LIM domains 1)
- Llgl2 (LLGL2 scribble cell polarity complex component)
- Cct4 (chaperonin containing TCP1 subunit 4)
- Ube2b (ubiquitin-conjugating enzyme E2B)
- Dhrs3 (dehydrogenase/reductase 3)
- Osmr (oncostatin M receptor)
- Lrp1 (low density lipoprotein receptor-related protein 1)
- Azin1 (antizyme inhibitor 1)
- Acta2 (actin alpha 2, smooth muscle, aorta)
- Ogfr (opioid growth factor receptor)
- Slc35e4 (solute carrier family 35, member E4)
- F11r (F11 receptor)
- Col5a2 (collagen, type V, alpha 2)
- Mgp (matrix Gla protein)
- Uck1 (uridine-cytidine kinase 1)
- Tmem176a (transmembrane protein 176A)
- St3gal5 (ST3 beta-galactoside alpha-2,3-sialyltransferase 5)
- Ndn (necdin, MAGE family member)
- Irf1 (interferon regulatory factor 1)
- Chchd10 (coiled-coil-helix-coiled-coil-helix domain containing 10)
- Tagln (transgelin)
- Serpine2 (serine (or cysteine) peptidase inhibitor, clade E, member 2)
- Myl9 (myosin, light polypeptide 9, regulatory)
- Atf3 (activating transcription factor 3)
- Amd2 (S-adenosylmethionine decarboxylase 2)
- Ly6e (lymphocyte antigen 6 family member E)
- Map4k3 (mitogen-activated protein kinase kinase kinase kinase 3)
- AC116421.1
- Bmp6 (bone morphogenetic protein 6)
- Serpinf1 (serine (or cysteine) peptidase inhibitor, clade F, member 1)
- Slirp (SRA stem-loop interacting RNA binding protein)
- Akap1 (A kinase anchor protein 1)
- Kpna3 (karyopherin subunit alpha 3)
- Elf3 (E74-like factor 3)
- Cnpy2 (canopy FGF signaling regulator 2)
- Pdlim1 (PDZ and LIM domain 1 (elfin))
- Mrpl43 (mitochondrial ribosomal protein L43)
- Psmb6 (proteasome (prosome, macropain) subunit, beta type 6)
- Lin7c (lin-7 homolog C, crumbs cell polarity complex component)
- Tm9sf3 (transmembrane 9 superfamily member 3)
- Ddt (D-dopachrome tautomerase)
- Psme2b (protease (prosome, macropain) activator subunit 2B)
- Ctss (cathepsin S)
- Cdca7 (cell division cycle associated 7)
- Wipi2 (WD repeat domain, phosphoinositide interacting 2)
- Ublcp1 (ubiquitin-like domain containing CTD phosphatase 1)
- Bin1 (bridging integrator 1)
- Il11 (interleukin 11)
- Aebp1 (AE binding protein 1)
- Clu (clusterin)
- Comtd1 (catechol-O-methyltransferase domain containing 1)
- Cdc42se2 (CDC42 small effector 2)
- Actc1 (actin, alpha, cardiac muscle 1)
- Psme1 (proteasome (prosome, macropain) activator subunit 1 (PA28 alpha))
- Cxcl5 (C-X-C motif chemokine ligand 5)
- Tnnt2 (troponin T2, cardiac)
- Cp (ceruloplasmin)
- Gtf2h1 (general transcription factor II H, polypeptide 1)
- Chuk (conserved helix-loop-helix ubiquitous kinase)
- Ldhb (lactate dehydrogenase B)
- Npm1 (nucleophosmin 1)
- Tgfb1i1 (transforming growth factor beta 1 induced transcript 1)
- Tst (thiosulfate sulfurtransferase, mitochondrial)
- Lbp (lipopolysaccharide binding protein)
- AC146299.1
- Blmh (bleomycin hydrolase)
- Cyba (cytochrome b-245, alpha polypeptide)
- Xpo7 (exportin 7)
- Ccn1 (cellular communication network factor 1)
- Prrx2 (paired related homeobox 2)
- Psmc6 (proteasome (prosome, macropain) 26S subunit, ATPase, 6)
- Pitx1 (paired-like homeodomain transcription factor 1)
- Crlf1 (cytokine receptor-like factor 1)
- Lamp2 (lysosomal-associated membrane protein 2)
- Capzb (capping actin protein of muscle Z-line subunit beta)
- Dnajc2 (DnaJ heat shock protein family (Hsp40) member C2)
- Gnl3 (guanine nucleotide binding protein nucleolar 3)
- Uqcrc2 (ubiquinol cytochrome c reductase core protein 2)
- Nbr1 (NBR1, autophagy cargo receptor)
- Ifitm3 (interferon induced transmembrane protein 3)
- Eif4enif1 (eukaryotic translation initiation factor 4E nuclear import factor 1)
- Slc2a1 (solute carrier family 2 (facilitated glucose transporter), member 1)
- Mrpl21 (mitochondrial ribosomal protein L21)
- Sprr1a (small proline-rich protein 1A)
- Blnk (B cell linker)
- Psme3 (proteaseome (prosome, macropain) activator subunit 3 (PA28 gamma, Ki))
- H3c13 (H3 clustered histone 13)
- Ivns1abp (influenza virus NS1A binding protein)
- Nup50 (nucleoporin 50)
- Eif3j1 (eukaryotic translation initiation factor 3, subunit J1)
- Cavin3 (caveolae associated 3)
- Apex1 (apurinic/apyrimidinic endonuclease 1)
- Srr (serine racemase)
- Gtpbp4 (GTP binding protein 4)
- Ncam1 (neural cell adhesion molecule 1)
- Tpm4 (tropomyosin 4)
- H3f3a (H3.3 histone A)
- Rhou (ras homolog family member U)
- Bmp1 (bone morphogenetic protein 1)
- Reep6 (receptor accessory protein 6)
- Cyb561 (cytochrome b-561)
- Ermp1 (endoplasmic reticulum metallopeptidase 1)
- Ly6a (lymphocyte antigen 6 family member A)
- Fez1 (fasciculation and elongation protein zeta 1)
- Limk1 (LIM domain kinase 1)
- Leprot (leptin receptor overlapping transcript)
- Adgrg1 (adhesion G protein-coupled receptor G1)
- Ccn4 (cellular communication network factor 4)
- Wwc1 (WW, C2 and coiled-coil domain containing 1)
- Nxf1 (nuclear RNA export factor 1)
- Serpinb9 (serine (or cysteine) peptidase inhibitor, clade B, member 9)
- Gdf15 (growth differentiation factor 15)
- Cd9 (CD9 antigen)
- Ctsf (cathepsin F)
- Tmed4 (transmembrane p24 trafficking protein 4)
